microRNA set: N-box binding (GO:0071820)
Species: Mus musculus
Database: miEAA, GO Annotations indirect mature

microRNAs (5):
- mmu-miR-1a-3p
- mmu-miR-23b-3p
- mmu-miR-146a-5p
- mmu-miR-7b-5p
- mmu-miR-9-5p
